Organism: Xenopus laevis
Source: Gene Ontology annotations
Aspect: molecular function
Evidence codes: IEA electronic annotation

Genes annotated directly (3):
- gatb.L (glutamyl-tRNA(Gln) amidotransferase, subunit B L homeolog): enables, IEA
- gatc.L (glutamyl-tRNA(Gln) amidotransferase, subunit C L homeolog): enables, IEA
- qrsl1.L (QRSL1, glutaminyl-tRNA amidotransferase subunit A L homeolog): enables, IEA

GO term: glutaminyl-tRNA synthase (glutamine-hydrolyzing) activity
Catalysis of the reaction: L-glutamine + glutamyl-tRNA(Gln) + ATP = L-glutamate + glutaminyl-tRNA(Gln) + phosphate + ADP.
Identifier: GO:0050567
Parent terms: is a carbon-nitrogen ligase activity, with glutamine as amido-N-donor; is a catalytic activity, acting on a tRNA
